Gene set: Leprosy
Species: Homo sapiens
Database: Enrichr library PhenGenI Association 2021
Set type: genes mapped to variants associated with a trait
Resource: https://www.ncbi.nlm.nih.gov/gap/phegeni

Genes (84):
- IL4R (interleukin 4 receptor)
- VARS2 (valyl-tRNA synthetase 2, mitochondrial)
- COX4I1 (cytochrome c oxidase subunit 4I1)
- HLA-DQB1 (major histocompatibility complex, class II, DQ beta 1)
- CYLD (CYLD lysine 63 deubiquitinase)
- GNG2 (G protein subunit gamma 2)
- RNA5SP173 (RNA, 5S ribosomal pseudogene 173)
- ALS2CL (ALS2 C-terminal like)
- RMI2 (RecQ mediated genome instability 2)
- CCDC88B (coiled-coil and HOOK domain protein 88B)
- PPARG (peroxisome proliferator activated receptor gamma)
- MTCO3P1 (MT-CO3 pseudogene 1)
- ALDH7A1P4 (aldehyde dehydrogenase 7 family member A1 pseudogene 4)
- HLA-DQA2 (major histocompatibility complex, class II, DQ alpha 2)
- HLA-DQA1 (major histocompatibility complex, class II, DQ alpha 1)
- RIPK2 (receptor interacting serine/threonine kinase 2)
- SNX20 (sorting nexin 20)
- EXT1 (exostosin glycosyltransferase 1)
- RAB32 (RAB32, member RAS oncogene family)
- ADO (2-aminoethanethiol dioxygenase)
- HLA-DRB1 (major histocompatibility complex, class II, DR beta 1)
- RPS10P16 (ribosomal protein S10 pseudogene 16)
- HLA-DOB (major histocompatibility complex, class II, DO beta)
- ADGB (androglobin)
- LITAF (lipopolysaccharide induced TNF factor)
- HLA-DQB2 (major histocompatibility complex, class II, DQ beta 2)
- HLA-DRB5 (major histocompatibility complex, class II, DR beta 5)
- LMNTD1 (lamin tail domain containing 1)
- LOC102723878 (uncharacterized LOC102723878)
- SFTA2 (surfactant associated 2)
- KRT18P16 (keratin 18 pseudogene 16)
- PUS7P1 (pseudouridylate synthase 7 pseudogene 1)
- LINC00707 (long intergenic non-protein coding RNA 707)
- COX6B1P6 (cytochrome c oxidase subunit 6B1 pseudogene 6)
- CDC42BPG (CDC42 binding protein kinase gamma)
- TDGP1 (thymine-DNA glycosylase pseudogene 1)
- IL33R (interleukin 33 receptor)
- HLA-DRA (major histocompatibility complex, class II, DR alpha)
- HLA-DRB6 (major histocompatibility complex, class II, DR beta 6 (pseudogene))
- SF3B5 (splicing factor 3b subunit 5)
- PSORS1C1 (psoriasis susceptibility 1 candidate 1)
- HNRNPA1P2 (heterogeneous nuclear ribonucleoprotein A1 pseudogene 2)
- HLA-B (major histocompatibility complex, class I, B)
- RPL32P14 (ribosomal protein L32 pseudogene 14)
- DGKZP1 (diacylglycerol kinase zeta pseudogene 1)
- LOC101928661
- SFMBT2 (Scm like with four mbt domains 2)
- C1orf141 (chromosome 1 open reading frame 141)
- BBS9 (Bardet-Biedl syndrome 9)
- PABPC1P11 (poly(A) binding protein cytoplasmic 1 pseudogene 11)
- RNA5SP426 (RNA, 5S ribosomal pseudogene 426)
- LINC00290 (long independently transcribed non-coding RNA 290)
- CTSB (cathepsin B)
- SLC2A13 (solute carrier family 2 member 13)
- HYMAI (hydatidiform mole associated and imprinted)
- GSTM5P1 (glutathione S-transferase mu 5 pseudogene 1)
- SIGLEC5 (sialic acid binding Ig like lectin 5)
- C6orf15 (chromosome 6 open reading frame 15)
- CDH18 (cadherin 18)
- NOD2 (nucleotide binding oligomerization domain containing 2)
- HLA-C (major histocompatibility complex, class I, C)
- ADRA1B (adrenoceptor alpha 1B)
- CCDC122 (coiled-coil domain containing 122)
- BATF3 (basic leucine zipper ATF-like transcription factor 3)
- TRIM67 (tripartite motif containing 67)
- LACC1 (laccase domain multifunctional purine nucleosidase 1)
- BTNL2 (butyrophilin like 2)
- TNFSF8 (TNF superfamily member 8)
- TNFSF15 (TNF superfamily member 15)
- HLA-DRB9 (major histocompatibility complex, class II, DR beta 9 (pseudogene))
- DELEC1 (deleted in esophageal cancer 1)
- RNU4ATAC2P (RNA, U4atac small nuclear 2, pseudogene)
- OR7E158P (olfactory receptor family 7 subfamily E member 158 pseudogene)
- MAGI3 (membrane associated guanylate kinase, WW and PDZ domain containing 3)
- HCG23 (HLA complex group 23)
- IL21R (interleukin 21 receptor)
- RPL36AP21 (ribosomal protein L36a pseudogene 21)
- MIR1182 (microRNA 1182)
- ARHGEF28 (Rho guanine nucleotide exchange factor 28)
- RPS6KA4 (ribosomal protein S6 kinase A4)
- RNA5SP272 (RNA, 5S ribosomal pseudogene 272)
- TAP2 (transporter 2, ATP binding cassette subfamily B member)
- WASF5P (WASP family member 5, pseudogene)
- HMGB1P29 (high mobility group box 1 pseudogene 29)
